Organism: Sus scrofa
Source: Gene Ontology annotations
Aspect: molecular function
Evidence codes: IEA electronic annotation

Genes annotated directly (1):
- DNMT1 (DNA methyltransferase 1): enables, IEA

GO term: histone H3K18ub reader activity
A histone reader that recognizes a histone H3 ubiquitinated at lysine 18.
Identifier: GO:0140254
Parent terms: is a histone H3 reader activity
